Organism: Mus musculus
Source: Alliance of Genome Resources curated wild-type expression
Aspect: anatomical structure

Genes expressed here (3):
- Cib2 (calcium and integrin binding family member 2): (TS28, knock-in reporter) PMID:28663585
- Crnn (cornulin): (TS28, immunohistochemistry) PMID:24780931
- Zfp157 (zinc finger protein 157): (TS24, knock-in reporter) PMID:23315963

Further genes annotated to more specific terms (7):
- Foxn1 (forkhead box N1)
- Msx2 (msh homeobox 2)
- Hoxc13 (homeobox C13)
- Krt15 (keratin 15)
- Krt14 (keratin 14)
- Krt33b (keratin 33B)
- Hoxc12 (homeobox C12)

Structure: nail
Identifier: EMAPA:35580
Parent terms: part of integumental system
Child terms with annotated genes: forelimb nail (1); nail bed (3); nail matrix (5)
